Gene set: aggressive behavior
Species: Homo sapiens
Database: Harmonizome dataset GO Biological Process Annotations 2015
Description: A behavioral interaction between organisms in which one organism has the intention of inflicting physical damage on another individual. (Gene Ontology, GO_0002118)
Link: http://amigo.geneontology.org/amigo/term/GO:0002118
Set type: biological process

Genes (10):
- PENK (proenkephalin)
- KIRREL3 (kirre like nephrin family adhesion molecule 3)
- SNCG (synuclein gamma)
- GCNT4 (glucosaminyl (N-acetyl) transferase 4)
- TACR1 (tachykinin receptor 1)
- CRHBP (corticotropin releasing hormone binding protein)
- AVP (arginine vasopressin)
- OXT (oxytocin/neurophysin I prepropeptide)
- AVPR1A (arginine vasopressin receptor 1A)
- NR2E1 (nuclear receptor subfamily 2 group E member 1)
